GO term: multimeric ribonuclease P complex
Species: Schizosaccharomyces pombe
Database: Gene Ontology annotations
Description: A ribonuclease P complex that generally contains a single RNA molecule and several protein molecules. Examples of this complex are found in Archaeal species.
Identifier: GO:0030681
Synonyms: multimeric RNase P complex
Parent terms: is a ribonuclease P complex
Child terms with annotated genes: nucleolar ribonuclease P complex (11)
Aspect: cellular component
Evidence codes: IBA biological aspect of ancestor

Genes annotated directly (2):
- pop5 (Rnase P/MRP subunit Pop5): part of, IBA
- rpp40 (Rnase P subunit): part of, IBA

Further genes annotated to more specific terms (9):
pop6, pop100, pop8, rpr2, rpp21, pop4, pop23, pop7, rpp1
